bladder exstrophy
Homo sapiens, Rat Genome Database disease ontology annotations

A bladder exstrophy-epispadias-cloacal exstrophy complex that is characterized by an evaginated bladder plate, epispadias and an anterior defect of the pelvis, pelvic floor and abdominal wall. The rear portion of the bladder wall (posterior vesical wall) turns outward (exstrophy) through an opening in the abdominal wall and urine is excreted through this opening.

Identifier: DOID:0080174
Synonyms: bladder extrophies; bladder extrophy; exstrophy of bladder; exstrophy of the bladder; urinary bladder exstrophy
Parent terms: is a bladder exstrophy-epispadias-cloacal exstrophy complex; is a bladder disease
Evidence codes: IAGP association of genotype and phenotype; ISS sequence or structural similarity

Genes annotated directly (3):
- KMT5B (lysine methyltransferase 5B): IAGP from ClinVar
- LZTR1 (leucine zipper like post translational regulator 1): IAGP from ClinVar PMID:28492532
- TP63 (tumor protein p63): ISS from MouseDO
